Organism: Macaca mulatta
Source: Gene Ontology annotations
Aspect: biological process
Evidence codes: IEA electronic annotation; ISS sequence or structural similarity

Genes annotated directly (4):
- BOK (BCL2 family apoptosis regulator BOK): involved in, IEA
- ALB (albumin): involved in, IEA; ISS
- SRC (SRC proto-oncogene, non-receptor tyrosine kinase): involved in, IEA
- IFI6 (interferon alpha inducible protein 6): involved in, IEA; ISS

GO term: negative regulation of mitochondrial depolarization
Any process that stops, prevents, or reduces the frequency, rate or extent of the change in the membrane potential of the mitochondria from negative to positive.
Identifier: GO:0051902
Synonyms: down regulation of mitochondrial depolarization; down-regulation of mitochondrial depolarization; downregulation of mitochondrial depolarization
Parent terms: is a regulation of mitochondrial depolarization; is a negative regulation of membrane depolarization
Regulates: negatively regulates mitochondrial depolarization
